# lateral ventricle development (GO:0021670)

Organism: Danio rerio
Source: FishEnrichr library GO Biological Process GeneRIF Predicted zscore
Set type: genes predicted for the term from their co-expression with genes already linked to it

Genes (119):
ackr3b actc2 adgra2 akt2 amotl2a aqp8a.1 bmp10 cav1 cavin1b ccdc80 cd2ap cdh2 cdh5 cdo1 cdon col12a1a col12a1b col18a1a col1a1b creb3l2 cyp26b1 dlx3b dtnba dusp6 ehd1b
eng ephb4b fbn3 fermt2 fgf3 fgfr2 fn1a foxc1a foxc1b frem1a fzd2 gas6 gata4 gata5 gata6 gna12a heg1 hmcn2 hspb11 hspb7 hspg2 igf2b il6st inppl1a ism1
itga5 itgb1a jam3b jupa kank3 kcnh6a kdr krt8 lamb1a ldb3a loxl3b lrrc39 lum macf1a mcamb mdka mef2ca meis1b mical2a mmp14a mmp14b mmp15a mmp15b mmp2 msrb3
mustn1b myh10 myo18ab myo1cb myo1ea nanos1 net1 notch1b notch3 nppa nppb pard6gb plod1a plxnb2a.1 popdc1 popdc2 ppp2r3a prdm5 rbm24a rhoua rnf207b rock2a sfrp5 smad1 smyd1b
tbx20 tgfb2 tgfb3 tnnt2a tp53bp2a tp63 tpm4a trim63a trpv4 unc45b vclb vdac2 vgll4b wls wnt2 wnt5b yap1 ybx1 zeb1b
